Organism: Homo sapiens
Source: ChEA3 tissue library, lung
Content: genes co-expressed with the factor in samples of this tissue

Co-expressed genes (300):
CTD-3006G17.2, CCDC150, RP11-744K17.8, TPO, C17orf75, SIRT5, ZKSCAN7, ATG14, UGGT2, CCL28, ZNF555, DDX18, IL17RD, EVX2, FERRY3, LRCH3, GPR26, NADSYN1, ZNF557, CDH8, ZKSCAN3, SLC60A2, MYOM3, ZNF814, ZNF717,
SFXN5, XRCC2, MAPKAPK5, NOTO, ZNF587, ZC3H14, DGKB, GK5, SERPINA10, ZNF562, ZNF665, CYP4F30P, PMP2, HLA-L, CMSS1, METTL2B, KIAA1958, ZNF480, C2orf81, ZNF788P, CABP1, PPIP5K2, TYRO3, ZNF639, GFOD2,
CYP27C1, ZNF667, ZNF43, RAD51D, KATNAL2, ARHGAP28, KCNA7, RP11-307A17.2, ANKLE1, ZNF780B, XKR9, CDCA7, GUSBP3, GRIN2B, PPP5D1P, GTPBP10, C2CD3, LCLAT1, ZNF445, RPAP2, ZNF16, HEMK1, TAS2R13, PIK3C3, ZNF519,
TBC1D32, RBM28, RPGRIP1L, SCART1, ZNF426, DNM1P51, UNC13C, RP5-1000K24.2, TERB1, ZNF850, ZNF169, ORC4, CHST6, ZNF793, PAAF1, ZIK1P1, RPL23AP61, LRIG2, HSPE1P2, ZNF20, CTD-2623N2.3, CRYBB2P1, AC004813.1, CEP295, SBF2,
FAM153B, RP11-775L16.1, POLR1HASP, ALG11, ZNF417, ARHGAP42P5, ZNF670-ZNF695, ZNF527, AL358852.1, NOL9, ZNF738, METTL8, RP11-111M22.2, L2HGDH, ZNF506, CCDC144A, UGT8, CCDC127, TMEM192, MROH7, ZNF714, RPL23AP17, ZNF493, PLEKHH1, SAR1B,
RP11-308D16.2, NIBAN3, RP11-97F8.1, MDS2, RGMA, ABRAXAS1, KCNC4, RP5-882O7.1, DPY19L2P2, AC080002.1, DEFB133, LINC02210, WDPCP, RPS3P1, ZNF736P1Y, ABHD12B, PKD1L2, PCDHA4, AC008072.1, EEF1GP3, ZNF813, ATP9B, ZNF826P, RP11-585K6.2, ZNF37BP,
AC027612.1, ZNF713, C15orf40, SLC10A1, PUS7L, RP11-738O11.13, FAM120C, RP11-113K21.1, MORC4, ZNF621, TMEM45A, KPNA5, PACRGL, SFXN2, TPH2, AC007387.2, AGO3, GSG1, IGFL4, KLF2P1, SHPRH, FTO, FAM241A, SULT1B1, MED9,
ZNF695, GTF2IP13, METTL21A, TPM3P9, ZNF891, BLOC1S6, TRMT112P1, SLC22A25, GYG2P1, FOXL2NB, RP11-9J18.1, ICE2, FSIP2, REDIC1, ORC6, PCDHA9, ZNF780A, TMEM182, FRK, SLC7A14, CA5A, MCF2L2, BMPR1A, RPL29P12, CHRNA7,
GADL1, CECR7, MIPOL1, AL023806.1, REV3L, KIAA1328, DNAJC10, RP11-381O7.3, GATD1, HTN1, CYSLTR1, ATP10B, AC007325.1, DDHD1, PTCHD3P2, ACOT11, DMC1, AC073072.7, GLIPR1L2, CALB1, RP11-10O17.1, CYB5R5, EYS, BBS5, B4GALNT2,
NPHP3, TFDP2, MTO1, RPL32P33, COL28A1, TSPYL3, RFTN2, ACSM2A, MS4A5, OPHN1, SMCO1, DYNAP, RP11-153M7.3, CCDC125, MYLK4, RP11-74M13.4, CES3, TBC1D8B, RPL23AP15, TBCK, TMEM212, RP11-484L7.2, NBPF1, SFT2D2, ELOC,
ZNF529, HELB, STXBP4, ZSCAN30, RP11-192H23.4, SHC4, CT476828.20, TMEM105, SLC6A11, TMEM106B, TCTN1, NME7, AVL9, CCDC122, ASB3, FAM221A, SRD5A1, ZNF8, DOCK7, RP1-274L7.4, SPP2, OR4A14P, HERC2P5, OPRD1, UNC80,
ZNF124, SRGAP3, RPS6KA5, HERC2P8, XRCC6P1, STRC, MTARC1, ZNF280D, SLC22A24, SLCO1A2, CUBN, LDHAL6CP, RDH16, ZNF326, MST1, IRGQ, FZD3, RP11-526A4.1, KCNB1, AC066692.3, SLC38A9, ZNF471, TPD52L1, MYORG, PGM5P2

Transcription factor: ZNF558 (zinc finger protein 558)
